Organism: Homo sapiens
Source: Harmonizome dataset Reactome Pathways 2014
Set type: pathway

Genes (113):
ABI1, ABI2, AKT1, AKT2, AKT3, AXL, BAIAP2, BCAR1, BRK1, CALM1, CAV1, CDC42, CDH5, CDK1, CRK, CTNNA1, CTNNB1, CTNND1, CYBA, CYBB, CYFIP2, DOCK1, ELMO1, ELMO2, FLT1,
FLT4, FYN, HRAS, HSP90AA1, HSPB1, IL6, IL6R, IL6ST, ITGAV, ITGB3, ITPR1, ITPR2, ITPR3, JAK1, JAK2, JUP, KDR, KRAS, MAP2K1, MAP2K2, MAPK1, MAPK11, MAPK12, MAPK13, MAPK14,
MAPK3, MAPKAP1, MAPKAPK2, MAPKAPK3, MLST8, MTOR, NCF1, NCF2, NCF4, NCK1, NCK2, NCKAP1, NOS3, NRAS, NRP1, NRP2, PAK1, PAK2, PAK3, PDPK1, PGF, PIK3CA, PIK3CB, PIK3R1, PIK3R2,
PLCG1, PRKACA, PRKACB, PRKACG, PRKCA, PRKCB, PRKCD, PRKCZ, PTK2, PTK2B, PTPN11, PXN, RAC1, RAF1, RASA1, RHOA, RICTOR, ROCK1, ROCK2, SH2D2A, SHB, SHC2, SPHK1, SRC, THEM4,
TRIB3, TYK2, VAV1, VAV2, VAV3, VEGFA, VEGFB, VEGFC, VEGFD, WASF1, WASF2, WASF3, YWHAB

Gene list: Signaling by VEGF
Link: http://www.reactome.org/PathwayBrowser/#/R-HSA-194138
